Chronic Kidney Insufficiency
Homo sapiens, DisGeNET, all sources

UMLS: C0403447
Class: Disease or Syndrome

Score 0.3 or more (6):
LCN2, MT2A, NGF, AOC3, IL19, RETN

Score below 0.1, mostly text-mined (46):
- REN (renin)
- AGTR1 (angiotensin II receptor type 1)
- IGF1 (insulin like growth factor 1)
- NPHS2 (NPHS2 stomatin family member, podocin)
- PARP1 (poly(ADP-ribose) polymerase 1)
- AGER (advanced glycosylation end-product specific receptor)
- AGT (angiotensinogen)
- AKR1B1 (aldo-keto reductase family 1 member B)
- ARSA (arylsulfatase A)
- C4A (complement C4A (Chido/Rodgers blood group))
- CHGA (chromogranin A)
- CMA1 (chymase 1)
- CCR5 (C-C motif chemokine receptor 5)
- COMT (catechol-O-methyltransferase)
- CYP11B2 (cytochrome P450 family 11 subfamily B member 2)
- ACE (angiotensin I converting enzyme)
- DRD1 (dopamine receptor D1)
- DRD2 (dopamine receptor D2)
- DRD4 (dopamine receptor D4)
- EPO (erythropoietin)
- GH1 (growth hormone 1)
- GSTP1 (glutathione S-transferase pi 1)
- HFE (homeostatic iron regulator)
- HLA-B (major histocompatibility complex, class I, B)
- HP (haptoglobin)
- KLK1 (kallikrein 1)
- NBN (nibrin)
- NOS3 (nitric oxide synthase 3)
- TNFRSF11B (TNF receptor superfamily member 11b)
- SERPINE1 (serpin family E member 1)
- PON1 (paraoxonase 1)
- PTH (parathyroid hormone)
- SOD2 (superoxide dismutase 2)
- HNF1B (HNF1 homeobox B)
- TLR4 (toll like receptor 4)
- UCP1 (uncoupling protein 1)
- VEGFA (vascular endothelial growth factor A)
- GFPT2 (glutamine--fructose-6-phosphate transaminase 2)
- CABIN1 (calcineurin binding protein 1)
- RBFOX2 (RNA binding fox-1 homolog 2)
- DDAH2 (DDAH family member 2, ADMA-independent)
- CD177 (CD177 molecule)
- HAMP (hepcidin antimicrobial peptide)
- MRGPRF (MAS related GPR family member F)
- COPD (Pulmonary disease, chronic obstructive, severe early-onset)
- NPS (neuropeptide S)
